Gene list: Schnitzler Syndrome
Species: Homo sapiens
Database: Enrichr library DisGeNET
Set type: genes associated with a disease
Resource: https://www.disgenet.org

Genes (9):
CASP1, HAMP, HFE, IL18, IL1A, IL1B, IL1RN, IL6, TNF
